ZNF799 (zinc finger protein 799)
Homo sapiens, ChEA3 tissue library, all tissues

Content: genes co-expressed with the factor in samples of this tissue

Co-expressed genes (300):
CPB1 RP11-18M17.1 ZNF443 CTD-2517O10.5 RP3-454G6.2 TPRG1 KPNA7 ATOSA GDF9 NLRP9 TUBB8P7 OOEP EBLN1 ZNF840P NLRP4 TUBB8P4 BCL2L10 C11orf40 NLRP11 TPRXL ACCSL AURKC TUBB7P REC114 TUBBP5
NLRP13 LARP4B ACTL8 WEE2 TUBB8 HSF2BP BTG4 EZHIP RPL7P49 TRIM77 BAG4 UNC13C RP1-253B10.1 H1-8 TECTA GTF2A1L DPPA3 OOSP2 CNBD1 FPGT-TNNI3K CFAP58 SOHLH2 MKRN6P AGR3 ZNF180
NANOS1 FAM234B ZNF215 ZAR1L PTPN20 ZAR1 PABPN1L BP-2171C21.4 UBE2D3P2 ARMC2 OOSP1 NEK1 LYRM7 TUBB8B FIGLA CARMIL1 DQX1 DCDC2 TMEM61 OR8G5 FAM220A UBE4A CCNB3 BOD1 NCAPD2P1
PKD1L3 PDXDC2P IMPA1 DPPA5 ZP4 RIIAD1 ARB2BP TCF23 ESCO2 CCDC27 PAIP1 PTTG1 TUBB8P9 CDK7 FBXW12 SIN3A CWC25 USP2 ADAD1 SLC6A5 ZC2HC1B CSNK1A1 TOR1AIP2 GPBP1 NLRP5
HNRNPA1P8 EEF1AKMT3 ZP2 OTX2 H1-1 PER2 PSMD10P1 SCG5 AEBP2 THUMPD1 PROSER1 PDE6C LETM2 EIF4E1B RNF34 RPL29P14 TMEM33 DLGAP5 CTD-2235C13.1 OPRD1 TBC1D24 ZNF396 PTPN3 SUPT20HL2 UBE2Q2
DMRTB1 MTND2P2 RIN2 ABCC6P1 NLRP8 HENMT1 DNAJC12 DNMT1 AC226119.4 RGPD5 NDUFS5P1 TMEM68 SLC71A3P RP11-680E19.1 SFMBT1 TRA2A GEMIN5 SH2D4A TMEM236 LRP2BP DPPA3P2 MCOLN3 PPP1R14C DEPDC7 CH507-42P11.2
CATSPERB MIER1 SNIP1 ZNF814 ZNF658B TUBE1 MIXL1 TBC1D23 BLOC1S3 LCLAT1 AC003989.4 CNOT6L TUBB8P10 MPV17L MPZL3 RP11-723O4.6 FBXO27 ZNF99 FAM221A RC3H1 ZNF891 TSPYL1 KCNH6 C17orf75 TDRD15
ZNG1E RP11-307A17.2 TUBB8P8 ZBTB8B MTPAP PADI6 ANO5 MSRA PHEX SLC38A8 SAR1B H4C15 AC002429.5 PCP4L1 ZNF431 GABPB2 FAM174B ELAPOR1 CARM1LP MORN3 YWHAQP5 ZP1 AC156455.2 ZNF483 C2orf81
OFCC1 SAXO1 ZRANB3 SKP1 RFX6 NAA11 CSNK2A2 PRXL2C BMP15 LIN7C IQUB LHFPL5 TCL1A HAP1 EXOC3L2 PPP5D1P ZNF417 ZP3 PIWIL3 TUBB8P6 ZNF155 RPL7P46 CACUL1 SAMD12 FRG1HP
ICA1 WHAMMP3 SNTG2 SPATA6L KHDC3L FYB2 MAGI2 EIF4E DEDD GVQW1 TDRD1 MIDEAS PDE8B SLC25A6P3 LRRC36 FAP MARVELD2 SYNJ2BP CYSTM1 TRIM60 GALR1 CMC2 RPS23P1 ZNG1F TMEM116
SPDYC ARID2 AC010091.1 AC110926.4 HPF1 TMEM60 AKTIP TLE6 FAM13A ZNF347 TRIM73 PDE6A RBM11 RNF17 AFG2A AP5S1 AC016712.1 ASS1P11 ZNF677 CFAP96 LDHAL6A ZNF486 USHBP1 CFAP92 FAM76A
MCF2L2 MRPL42 SYNE4 ZNF813 LLPH GPR61 POU5F2 CHEK1 AP4S1 B3GNT4 C6orf52 TMED4 GABRR3 NUP42 MAP3K15 ATP6V1G1 KLHL33 STRN3 DDX10 SLC4A8 CTD-2521M24.4 SRARP SDCCAG8 PDE6B PARD6B
